# FPR4

Organism: Saccharomyces cerevisiae
Source: YeastEnrichr library PPI Hubs BioGRID 2018
Set type: interaction partners of the named gene

Genes (68):
ARX1, BRE5, CDC28, CRM1, DHH1, EBP2, ERB1, FPR4, GAR1, GCN5, GIS2, GLC7, HHF1, HHF2, HHT1, HHT2, HIST1H3A, HRK1, HSP104, HTA2, HTZ1, LOC1, MAK11, MUD1, NOC2,
NOC3, NOC4, NOG1, NOP12, NOP15, NOP2, NOP53, NSA1, NUG1, ORC1, PRP43, PUF6, PWP1, PXA2, RIX1, RIX7, RLP7, RPA135, RPA43, RPC82, RPF2, RPL16A, RPL20A, RPL3, RPL5,
RPL7A, RRP17, RTC1, SBP1, SIZ1, SMT3, SPB1, SPB4, SSF1, TOM1, UBC9, UBP10, UBP3, ULP1, ULP2, VAM6, YEN1, YTA7
